PFOCR Pathways 2023
Organism: Homo sapiens
Source: Enrichr
Each entry lists genes read from a pathway figure of a published paper.

PMC7816286 F6: SIRT6, PTEN, PDK1, SIRT1, SIRT2, SIRT3, MDM2
PMC7327052 F3: APC, GDF15, TBK1, ANGPTL4, CGAS
PMC7409324 F2: RELA, AK1, TRAF6, REL, TRAF2, NLK, RELB
PMC7249489 F5: TGFB1, TGFB3, TGFB2, SMAD4, MAK
PMC7330432 F10: PCNA, RRM2, MMP2, TIMP2, MMP9
PMC7322088 F7: LATS2, TAFAZZIN, NF2, CCN2, CCN1
PMC7773816 F3: ZAP70, LCK, MYC, PLP2, ATF4, LAT
PMC5732388 F3: RGCC, PSMD12, BUB1B, MYC, NCAPG, NEK2, KIF20A, ZWINT
PMC7796305 F2: SMAD3, ACE, SMAD4, PI3, CCN2
PMC6481742 F1: TSG101, CD63, CD9, CD81, EDIL3, LRG1, EGFR, CD24
PMC4647878 F4: STAT1, ELL, STAT2, VHL, MTOR, JAK1
PMC8071059 F2: IL1B, CCL12, NLRP3, CCL4, HMGB1, CCL2, TNF, IL18
PMC7133421 F5: TGFB1, PLK3, PTEN, TSC2, TSC1, EIF4E
PMC6924635 F1: CD63, CD82, CD9, CD81, RAB27A, RAB27B
PMC7947863 F2: ZEB1, SIAH1, HNRNPK, HNRNPA2B1, TUBB3, ETS1, MTOR, FBXO45
PMC5983164 F2: IRS1, BAD, PTEN, TSC2, TSC1, PDK1
PMC7539288 F1: NNMT, NNT, NAMPT, QPRT, SARM1, NAPRT, ACMSD, CD38
PMC8014975 F1: IRS1, IRS2, PLP2, PTEN, PDK1
PMC8005123 F2: CX3CR1, HES2, PGC, GC, HES1, HES5
PMC7918468 F4: MAPT, CX3CR1, MAK, NLRP3, CX3CL1
PMC7441741 F3: GHRHR, HSPA9, GIPR, GHRH, AIP, TOMM20, GPR101
PMC7580956 F4: AR, FES, RPIA, RPE, SUFU, PGP, GAPDH-PS15, GAPDH
PMC7456869 F5: AR, C4B, C5, TCN1, C4A, C2, C3
PMC7828596 F1: EPHX1, AIP, ARNT, GSTA1, AHRR, CYP1A1, AHR, CYP1B1
PMC7584092 F10: F7, F10, ALOX5, CASP3, LTA4H, PTGS1, PTGS2
PMC4661888 F3: DUOX2, TG, TPO, DUOXA2, TSHR
PMC6522317 F2: MAK, MPL, CALR, FLI1, JAK2
PMC3944264 F6: SMAD5, SMAD4, SMAD1, BMP7, RUNX2
PMC7377092 F1: ERCC1, EGF, XRCC1, BNIP3, ATM, BID, ATR
PMC6929101 F1: SMAD3, SMAD2, SMAD5, SMAD4, SMAD1, MAK
PMC6071487 F3: MYD88, STAT3, ARID5A, TLR4, PYY
PMC6950657 F1: NPY, IGF1, MTOR, IGF1R, FOXO1
PMC7460598 F4: SMAD3, SMAD2, CCN2, MTOR, LOXL2
PMC7493703 F1: SRC, KLF13, CCL5, CCL3, HIF1A, CCR5
PMC7335506 F2: MYD88, IL1R1, IL1R2, TRAF6, IL1RAP
PMC7563377 F8: SHH, SMO, SUFU, PTCH1, GLI1
PMC7460564 F3: MYC, PYCR1, PYCR2, HIF1A, MTOR, PEPD
PMC7490471 GA1: ZEB1, EGF, WWC3, MAPK1, GRB2, EGFR
PMC6382829 F5: CEBPB, JUN, IL6, STAT3, E2F1, GRB2, MTOR
PMC7559203 F1: KL, IL6, ID1, BCL2, TNF, NLK, RELB
